Disease: Hypoaldosteronism
Species: Homo sapiens
Database: Rat Genome Database disease ontology annotations
Description: A congenital or acquired condition of insufficient production of ALDOSTERONE by the ADRENAL CORTEX leading to diminished aldosterone-mediated synthesis of Na(+)-K(+)-EXCHANGING ATPASE in renal tubular cells. Clinical symptoms include HYPERKALEMIA, sodium-wasting, HYPOTENSION, and sometimes metabolic ACIDOSIS.
Identifier: DOID:9005658
Synonyms: Hyporeninemic Hypoaldosteronism; Type IV Renal Tubular Acidosis
Parent terms: is a Adrenal Insufficiency
Child terms with annotated genes: corticosterone methyloxidase deficiency 1 (3); CORTICOSTERONE METHYLOXIDASE TYPE II DEFICIENCY (1)
Evidence codes: EXP inferred from experiment; IAGP association of genotype and phenotype; ISO sequence orthology

Genes annotated directly (2):
- CYP11B2 (cytochrome P450 family 11 subfamily B member 2): EXP from CTD PMID:11238478; IAGP PMID:1594605
- RHCG (Rh family C glycoprotein): treatment, ISO PMID:21415155

Further genes annotated to more specific terms (2):
ELAC2 LOC106799834
